GO term: positive regulation of SNARE complex assembly
Species: Bos taurus
Database: Gene Ontology annotations
Description: Any process that increases the frequency, rate or extent of assembly of the SNARE complex. The SNARE complex is a protein complex involved in membrane fusion; a stable ternary complex consisting of a four-helix bundle, usually formed from one R-SNARE and three Q-SNAREs with an ionic layer sandwiched between hydrophobic layers.
Identifier: GO:0035543
Parent terms: is a positive regulation of protein-containing complex assembly; is a positive regulation of vesicle fusion; is a regulation of SNARE complex assembly
Regulates: positively regulates SNARE complex assembly
Aspect: biological process
Evidence codes: IEA electronic annotation

Genes annotated directly (1):
- SNCA (synuclein alpha): involved in, IEA
